Gene set: PMC10240061-Table1.XLSX-up-gene Name
Species: Homo sapiens
Database: Enrichr library Rummagene signatures
Study: PMC10240061
Set type: gene sets mined from supplementary tables of open-access papers
Resource: https://rummagene.com/

Labelled up (57):
ADCY2, ADRA1A, ANGPTL7, ANKRD1, ANXA4, ARG2, ARHGAP15, BAALC, CD109, CDS1, COL10A1, CORIN, CPXM2, CPZ, CSTA, DMP1, EMP1, EPHA6, FMOD, GNAO1, GREM1, GRIA4, HMOX1, HPGD, HPGDS,
IGF2BP3, ISL1, ISM1, ITGBL1, KCNG1, LAG3, LECT2, LOX, LRRC49, MASP1, MFAP5, MMP10, MMP13, MYBPH, MYLK, NOXO1, NT5E, ONECUT3, OSTN, PLPP4, PROCA1, RAB38, RGCC, RXFP3, SHISAL1,
SLC6A7, THBS4, TMEM255B, TTR, VWC2, ZNF804A, ZP3
